# Exudative vitreoretinopathy 1

Organism: Homo sapiens
Source: DisGeNET, curated associations
Class: Disease or Syndrome

Associated genes (4):
- FZD4 (frizzled class receptor 4): score 0.74; CTD, GENOMICS_ENGLAND, UNIPROT; 14 papers
- LRP5 (LDL receptor related protein 5): score 0.52; CTD, UNIPROT; 1 papers
- CTNNB1 (catenin beta 1): score 0.40; ORPHANET; 1 papers
- ZNF408 (zinc finger protein 408): score 0.31; ORPHANET; 0 papers

UMLS: C1851402
